Carnitine Synthesis
Homo sapiens, SMPDB, Enrichment Map gene sets

Identifier: SMP0000465

Genes (5):
TMLHE, ALDH9A1, SETD7, BBOX1, SHMT1
